Organism: Mus musculus (genes given as human orthologs)
Source: Harmonizome dataset WikiPathways Pathways 2014
Set type: pathway

Genes (14):
AIMP2, CEBPB, EPHB2, GCLC, GCLM, GSTA5, HMOX1, KEAP1, MAF, MAPK8, NFE2L2, NQO1, PIK3CA, PRKCA

Set: Keap1-Nrf2(Mus musculus)
Link: http://www.wikipathways.org/instance/WP1245_r71125
